Organism: Mus musculus
Source: Alliance of Genome Resources disease annotations
Evidence codes: TAS traceable author statement

Associated genes (1):
- Clrn1 (clarin 1): implicated, TAS PMID:27110679; TAS PMID:29044151

Further genes annotated to more specific terms (2):
- Hars1 (histidyl-tRNA synthetase 1)
- Hars2 (histidyl-tRNA synthetase 2)

Disease: Usher syndrome type 3
An Usher syndrome characterized by progressive hearing loss typically beginning in late childhood, variable vestibular dysfunction and onset of retinitis pigmentosa by the second decade of life.
Identifier: DOID:0110828
Synonyms: USH3; Usher Syndrome, Type III
Parent terms: is a Usher syndrome
Child terms with annotated genes: Usher syndrome type 3A (1); Usher syndrome type 3B (2)
